Gene list: neuron projection extension involved in neuron projection guidance (GO:1902284)
Species: Caenorhabditis elegans
Database: WormEnrichr library Coexpression Predicted GO Biological Process 2018
Set type: genes predicted for the term from their co-expression with genes already linked to it

Genes (116):
afd-1, ain-1, ain-2, alg-2, apb-1, C06E1.9, C56E6.2, cbp-1, cdc-25.2, cdt-1, ced-11, ceh-16, ceh-20, ceh-27, cfz-2, cht-1, cnt-2, cogc-8, coh-1, cst-1, cwn-2, cyd-1, cyk-4, dao-5, dlg-1,
dpy-22, dpy-26, dpy-27, ebax-1, ekl-4, elof-1, elt-1, emb-30, epc-1, ergi-1, ergi-3, exc-4, exc-9, eya-1, F14B4.1, F54E7.9, gei-4, gldi-4, ham-2, hbl-1, his-72, hlh-14, hlh-2, hmg-1.1, hmg-1.2,
hmp-1, hmr-1, hrpa-1, ina-1, jmjd-1.2, kal-1, ldb-1, let-418, let-502, let-526, let-607, lgl-1, lhpp-1, lsy-12, lsy-2, mab-20, maea-1, mbk-2, mec-8, mig-10, mig-13, mig-14, mix-1, mls-2, nhr-25,
nono-1, ntl-2.1, pbrm-1, pha-4, pign-1, polg-1, pptr-1, pqn-80, puf-9, rabr-1, rin-1, rsa-2, sax-3, scc-3, sdn-1, set-16, snrp-200, snu-66, sox-2, spat-3, spdl-1, sqst-1, sucl-1, swsn-1, sys-1,
syx-16, tam-1, tbx-2, tol-1, tsp-21, unc-5, unc-62, unc-71, unc-84, vab-23, vab-3, vhl-1, wapl-1, wdr-46, wnk-1, xnp-1
